# Increased oocyte death

Organism: Homo sapiens
Source: Human Phenotype Ontology gene annotations

An increase in death of oocytes, the female germ cell (egg cell), which can be observed clinically in the setting of in vitro fertilization.

Genes with this phenotype in their diseases (1):
- PANX1 (pannexin 1): oocyte maturation defect 7 (OMIM:618550)

Identifier: HP:0032571
Parent terms: is a Abnormal cellular physiology
